Gene set: MP_DECREASED_BONE_MASS
Species: Mus musculus
Database: MSigDB 2026.2.Mm, Mammalian Phenotype Ontology
Description: a reduction in the total amount of bone tissue contained in the skeleton
Exact source: MP:0004016

Members (95):
- Adipoq (adiponectin, C1Q and collagen domain containing)
- Akr1a1 (aldo-keto reductase family 1, member A1)
- Ankrd11 (ankyrin repeat domain 11)
- Arhgap1 (Rho GTPase activating protein 1)
- Arl6ip5 (ADP-ribosylation factor-like 6 interacting protein 5)
- Atp6v1h (ATPase, H+ transporting, lysosomal V1 subunit H)
- Atr (ataxia telangiectasia and Rad3 related)
- Bgn (biglycan)
- Bmal1 (basic helix-loop-helix ARNT like 1)
- Bmncr (bone marrow associated noncoding RNA)
- Btd (biotinidase)
- Cartpt (CART prepropeptide)
- Cd36 (CD36 molecule)
- Cd40 (CD40 antigen)
- Cd40lg (CD40 ligand)
- Ciita (class II transactivator)
- Cldn18 (claudin 18)
- Clstn3 (calsyntenin 3)
- Cnot3 (CCR4-NOT transcription complex, subunit 3)
- Col10a1 (collagen, type X, alpha 1)
- Col1a1 (collagen, type I, alpha 1)
- Crtap (cartilage associated protein)
- Csf1 (colony stimulating factor 1 (macrophage))
- Cthrc1 (collagen triple helix repeat containing 1)
- Cyp19a1 (cytochrome P450, family 19, subfamily a, polypeptide 1)
- Efemp1 (epidermal growth factor-containing fibulin-like extracellular matrix protein 1)
- Eif2ak3 (eukaryotic translation initiation factor 2 alpha kinase 3)
- Enpp1 (ectonucleotide pyrophosphatase/phosphodiesterase 1)
- Ercc2 (excision repair cross-complementing rodent repair deficiency, complementation group 2)
- Esr1 (estrogen receptor 1 (alpha))
- Fbn2 (fibrillin 2)
- Fhl2 (four and a half LIM domains 2)
- Gas5 (growth arrest specific 5)
- Ggt1 (gamma-glutamyltransferase 1)
- Ghrhr (growth hormone releasing hormone receptor)
- Gnptab (N-acetylglucosamine-1-phosphate transferase, alpha and beta subunits)
- Hells (helicase, lymphoid specific)
- Hfe (homeostatic iron regulator)
- Iapp (islet amyloid polypeptide)
- Id1 (inhibitor of DNA binding 1, HLH protein)
- Ifngr1 (interferon gamma receptor 1)
- Il10 (interleukin 10)
- Il11 (interleukin 11)
- Il6st (interleukin 6 signal transducer)
- Inpp4b (inositol polyphosphate-4-phosphatase, type II)
- Itgb2 (integrin beta 2)
- Itln1 (intelectin 1 (galactofuranose binding))
- Kl (klotho)
- Lep (leptin)
- Lmna (lamin A)
- Lrp5 (low density lipoprotein receptor-related protein 5)
- Lrp6 (low density lipoprotein receptor-related protein 6)
- Ly6a (lymphocyte antigen 6 family member A)
- Mchr1 (melanin-concentrating hormone receptor 1)
- Mcph1 (microcephaly, primary autosomal recessive 1)
- Mgp (matrix Gla protein)
- Mmp14 (matrix metallopeptidase 14 (membrane-inserted))
- Mtnr1a (melatonin receptor 1A)
- Ncoa1 (nuclear receptor coactivator 1)
- Nedd4 (neural precursor cell expressed, developmentally down-regulated 4)
- Nfix (nuclear factor I/X)
- Nlrp3 (NLR family, pyrin domain containing 3)
- P3h1 (prolyl 3-hydroxylase 1)
- Pitx3 (paired-like homeodomain transcription factor 3)
- Pkd1 (polycystin 1, transient receptor potential channel interacting)
- Pls3 (plastin 3 (T-isoform))
- Polg (polymerase (DNA directed), gamma)
- Ppib (peptidylprolyl isomerase B)
- Prlr (prolactin receptor)
- Pthlh (parathyroid hormone-like peptide)
- Ptpn6 (protein tyrosine phosphatase, non-receptor type 6)
- Pyy (peptide YY)
- Rassf2 (Ras association (RalGDS/AF-6) domain family member 2)
- Rps6ka3 (ribosomal protein S6 kinase A3)
- Runx2 (runt related transcription factor 2)
- Runx3 (runt related transcription factor 3)
- Serp1 (stress-associated endoplasmic reticulum protein 1)
- Sfrp4 (secreted frizzled-related protein 4)
- Slc26a2 (solute carrier family 26 (sulfate transporter), member 2)
- Slc39a14 (solute carrier family 39 (zinc transporter), member 14)
- Spry2 (sprouty RTK signaling antagonist 2)
- Suco (SUN domain containing ossification factor)
- Terc (telomerase RNA component)
- Thrb (thyroid hormone receptor beta)
- Tle4 (transducin-like enhancer of split 4)
- Tmem178 (transmembrane protein 178)
- Tnfrsf11b (tumor necrosis factor receptor superfamily, member 11b (osteoprotegerin))
- Tnni2 (troponin I, skeletal, fast 2)
- Tob2 (transducer of ERBB2, 2)
- Vcp (valosin containing protein)
- Wdr4 (WD repeat domain 4)
- Zap70 (zeta-chain (TCR) associated protein kinase)
- Zbtb40 (zinc finger and BTB domain containing 40)
- Zdhhc13 (zinc finger, DHHC domain containing 13)
- Zscan10 (zinc finger and SCAN domain containing 10)
